Organism: Xenopus laevis
Source: Gene Ontology annotations
Aspect: biological process
Evidence codes: ISS sequence or structural similarity

Genes annotated directly (3):
- bag6.L (BAG cochaperone 6 L homeolog): acts upstream of or within, ISS
- bag6.S (BAG cochaperone 6 S homeolog): acts upstream of or within, ISS
- vcp.S (valosin containing protein S homeolog): acts upstream of or within, ISS

GO term: endoplasmic reticulum stress-induced pre-emptive quality control
The response to endoplasimic reticulum stress in which nascent proteins are degraded by attenuation of their translocation into the ER followed by rerouting to the cytosol without cleavage of the signal peptide, and subsequent degradation by the proteasome.
Identifier: GO:0061857
Synonyms: ER pQC; ER stress-indiced pre-emptive quality control
Parent terms: is a response to endoplasmic reticulum stress
